cellular response to phosphate starvation (GO:0016036)
Mus musculus, miEAA, GO Annotations indirect mature

microRNAs (32):
- mmu-miR-1264-3p
- mmu-miR-129-1-3p
- mmu-miR-129-2-3p
- mmu-miR-1905
- mmu-miR-204-5p
- mmu-miR-211-5p
- mmu-miR-223-3p
- mmu-miR-24-3p
- mmu-miR-298-5p
- mmu-miR-3064-5p
- mmu-miR-3085-3p
- mmu-miR-3087-3p
- mmu-miR-3097-3p
- mmu-miR-30e-5p
- mmu-miR-329-3p
- mmu-miR-340-5p
- mmu-miR-343
- mmu-miR-3473d
- mmu-miR-34b-5p
- mmu-miR-362-3p
- mmu-miR-362-5p
- mmu-miR-425-5p
- mmu-miR-466d-5p
- mmu-miR-466i-5p
- mmu-miR-466k
- mmu-miR-466l-5p
- mmu-miR-544-5p
- mmu-miR-667-3p
- mmu-miR-674-5p
- mmu-miR-717
- mmu-miR-758-3p
- mmu-miR-881-3p
